GBX1 (Homo sapiens): relations recorded in curated interaction databases

GBX1 interacts with DNAJC6 (BioGRID) [PMID 33961781]; GABPA (BioGRID) [PMID 33961781]; GBX2 (BioGRID) [PMID 33961781]; GRN (BioGRID) [PMID 33961781]; PKMYT1 (BioGRID) [PMID 33961781]; QPRT (BioGRID) [PMID 33961781]; TRIM11 (BioGRID) [PMID 33961781].